Organism: Danio rerio
Source: Alliance of Genome Resources disease annotations
Evidence codes: IEA electronic annotation

Associated genes (1):
- sh3bp2 (SH3-domain binding protein 2): implicated via orthology, IEA based on SH3BP2 (Hsa), Sh3bp2 (Mmu)

Disease: cherubism 1
A cherubism that has material basis in heterozygous mutation in the SH3BP2 gene on chromosome 4p16.3.
Identifier: DOID:1856
Synonyms: CRBM; SH3BP2-RELATED DISORDER
Parent terms: is a autosomal dominant disease; is a cherubism
